Organism: Homo sapiens
Source: DGIdb

Targets (4):
- ATAD5 (ATPase family AAA domain containing 5): DTC
- GMNN (geminin DNA replication inhibitor): DTC
- HSD17B10 (hydroxysteroid 17-beta dehydrogenase 10): DTC
- MAPK1 (mitogen-activated protein kinase 1): DTC

Compound: TCMDC-123641
